# ERF15 binding targets (part 2 of 2)

Organism: Arabidopsis thaliana
Source: Plant Cistrome DAP-seq (O'Malley et al. 2016)
Assay: DAP-seq on PCR-amplified, unmethylated leaf genomic DNA
Peaks: 15994
Target rule: peak summit from 1,000 bp upstream to 200 bp downstream of the gene start

Genes with a peak near their start, continued:
AT3G49830, AT3G60420, RBL3, FAR6, AT3G46080, NRPB1, AT1G10000, LOH1, PHT1;3, AT3G03160, AT5G62150, AT5G67430, AT1G22600, AT5G28491, AT3G28958, QUA1, AT5G17070, AT3G49080, STRS2, AT3G32896, AT4G02040, AT2G47844, AT1G60320, TTR1, DOF4.7,
AT2G40310, AT2G01422, AT1G14205, AT1G80320, SHOT1, SAP18, AT4G16500, AT5G65445, AT2G42240, AT2G01260, AT4G35810, AT5G01880, AT2G17670, CYP59, AT5G27340, AT1G20910, AT3G11560, RRP41L, AT5G60720, AT1G73560, AT3G58440, AT-P4H-1, AT2G45990, AT5G09710, PDX2,
AT2G46494, AT1G19900, MIR834, POP1, PME3, HSFB4, AT1G02160, AT5G61610, WRI4, CSLE1, ATHSP22.0, AT5G60963, AT1G47900, AT3G47030, GPAT7, AT5G41265, FHIT, TSPO, AT1G11930, AT1G49650, AT5G14450, AT4G00085, AT1G79075, AT1G05805, FIB2,
AT2G36090, AT3G23460, AT5G24040, FAH1, CYP71A19, AT4G18970, AT3G11580, AT5G01970, NADP-ME4, AT4G13490, AT5G15400, DIM1B, GSTF10, AT5G23820, AT1G48570, AT5G44220, GulLO4, NF-YB6, AT1G77680, AT5G27510, CHX6B, G3Pp4, AT3G13275, AT4G29410, AT3G53440,
BAT5, AT5G03380, AT2G06420, AT1G04425, AT2G20784, AT1G70650, RPS14, AT3G13240, ZEU1, FMO GS-OX4, APS3, AT1G50410, NPGR1, LIL3:2, AT5G08720, NUA, AT1G05270, CRK20, ERF71, DHNAT2, PHE1, PRA1.F4, ABCB12, NTMC2T5.1, SDN2,
AT3G27340, P5CS1, AT4G30780, SLO1, AT1G72900, NP2, MIR472, AT4G31810, AT1G46696, LFY, AT4G29550, ATSUV3, AT1G23220, AT3G15055, EDA6, DRP4A, AT4G29548, GSTU12, AT2G05410, AT4G26950, DL1B, AT2G38480, ATPUP13, AT5G42420, AT1G78790,
AT5G50780, AT2G29430, ALS3, AT1G14780, DRNL, AT5G67350, AT4G38790, AT4G18440, TPP2, AT3G12830, VAMP714, AT5G38850, ATGA2OX3, AT5G59830, GAE3, AT1G80540, AT2G35540, PFC1, AT5G45745, DAZ1, AT5G11880, PLDEPSILON, EMB2421, AT4G34360, SUFE2,
AT1G24580, AT5G23480, AT5G13470, SYNC3, ASA1, IGMT4, AT5G10625, AAE7, AT1G69485, UBA1A, AT5G26990, AT1G32160, TDP1, TTL4, AT5G66590, AT4G38040, AT5G08110, AT5G24170, AT5G49435, AT1G71290, AT2G36130, GRF6, LEA4-5, AT2G04100, ALMT9,
PGY1, WRKY7, CIB22, AT5G17840, HCC1, MAPKKK17, MAC5A, AT5G08650, AT1G23070, RKD1, AT2G07363, CYP76C4, AT1G08280, AT5G08440, ANT1, AT3G13230, AT3G45443, AT1G09110, CSD2, AT3G05620, AT3G25233, AT-IE, AT5G14140, AT2G39630, AT4G38490,
AT1G03940, AT4G24830, AT4G01240, AT5G07150, PRP39, AT3G50350, AT5G12220, RBL10, AT5G08450, AT3G49100, AT2G32000, GIF3, NUDT7, AT5G03560, EMB3011, AT1G02150, ATNTT2, AT2G10950, AT3G56430, MEE39, ARPC1A, AT1G56612, PUM16, LRS1, AT2G34970,
NEK3, MKK9, AT5G01320, RFNR1, EXO70D2, AT1G53633, AT2G03610, AT1G53340, LpxD1, AT2G29000, AT3G19940, AT3G03350, AT3G55780, AT1G03740, AT1G53780, TBL42, AT5G67010, AT4G26675, UTR1, AT1G28650, NTRA, AT2G40765, RHL41, PRR7, AT2G43260,
TT8, AT1G32950, AT1G59910, AT4G18940, AT5G62200, AT5G04170, AT3G28810, UGT71C3, CPK18, ABCI7, WRKY12, AT2G21960, SDH2-2, GSTU13, PRXIIF, AT1G71280, AT5G16960, AT1G02290, AT1G31835, AT1G16025, AT4G39970, GEM, TRP1, AT5G18740, AT1G51650,
AtPOT1b, AT1G11125, RPT5B, APC7, AT1G14225, AT4G29250, AT4G10940, PRMT4B, AT1G69430, APC1, AT3G12870, AT1G68710, IMD2, AT1G03810, APRR8, AT1G48980, U6-26, AT1G69170, DEP, SPPL3, AT5G14580, AT5G49840, TMM, AT4G29000, AT5G43960,
HSFB2A, DRH1, MIR773a, AT2G38710, EMB1793, AT4G23271, PP2-B10, AT5G24350, AT3G05540, MIRO2, PDIL1-3, PAP21, AT5G28060, AT4G13630, U2A', AT3G58795, GH9B18, SECA2, LSU4, SK18, AT1G65030, AT5G10700, AT1G76510, AT5G54940, HSD6,
AT2G25320, XCP1, AAE14, AT4G39050, AT5G18190, AT1G02890, AT1G11710, FT1, PSAK, NIR1, AT5G03090, At17.1, DHAR3, ERF10, AT3G52920, SDP6, AT3G13700, AT1G21070, AT1G04778, PRF5, VIP3, AT2G17630, AT4G39240, AT2G43235, AT4G36010,
BEH2, RAD23B, AT5G07810, AT2G46308, AT5G23250, AT3G62530, PABN1, AT3G62310, AT5G09560, CBSX4, AT3G45180, MTO2, AT3G51642, AT1G08340, AT1G52325, EDA4, FU, AT3G09410, AT2G37240, AT4G31830, AT2G03470, AT3G58880, SAR3, AT3G13800, AT3G54630,
FEI1, AT5G65220, NRPB7, AT1G51200, AT3G48800, LSU2, AT5G04970, AT3G11470, ATP3, AT1G79520, AT1G36745, AT1G09290, AT3G07230, MLO7, AT1G02750, CYP71A25, PSBO2, AT1G27520, AT2G36320, SECE1, AT2G03250, AT3G56770, UBP17, CYSB, AT5G04690,
AT3G26610, ECHID, AT2G37680, AT3G20655, AGP16, AT3G24860, AT1G48730, AT2G41920, AT5G63010, AT3G56210, ABI5, HSK, AT4G33560, ALP, AT4G28005, AT2G10340, AT2G18750, MSD1, AT2G03230, DRS1, AT4G19580, sks8, AT2G42080, AT1G55220, AT3G19274,
AT4G07950, GAMMA-TIP, AT1G13350, MGT4, NIC2, FACE2, GIP1, GPAT6, AT3G62190, ABCI11, AT5G59170, SQE2, AT5G57655, XF1, AT5G19720, ISPF, AT5G03930, AT4G03600, AT5G44550, AT3G08930, AT3G01513, AT3G29310, RPSAb, AT2G44370, PRA1.B3,
AT1G04770, AT2G29860, AT2G04860, AT2G21195, DELTA-OAT, AT3G51000, AT3G31068, AT2G36340, AT5G25080, AT5G54910, NFD6, AT3G15200, LTP, PAO5, AT5G64850, NCED3, AT5G25800, DPD1, UGT85A5, AT4G27810, SKdZeta, TEJ, AT5G48710, LUL3, AT3G23255,
AT3G10986, AT1G72070, HAP6, SRO1, AT3G13280, AT1G21960, AT4G40065, AT3G06160, CHR42, TMN7, AT5G09390, AT2G37820, AT1G36070, NRT1.8, SIP3, AT5G55140, AT1G19000, XPO1A, AT5G64640, AT2G23171, AT5G40720, AT2G37370, AT1G71370, AT1G76140, AT4G03620,
AT5G08560, AT2G19890, AT1G02960, AT3G09730, ACLA-3, POP2, CPK17, RAP2.9, DEG9, AT2G03667, AT1G52440, AT2G06845, AT2G30985, emb1473, AT4G06583, AT3G15251, AT5G18210, PRORP2, DSS1(V), OGG1, PUP7, AT3G12260, AT4G04745, AT2G06960, HPR,
AT5G38990, AT2G32235, AT1G72890, AT5G41270, PUM17, AKR4C10, CNGC18, BGLU24, AT2G38090, AT1G79290, ZPR4, QSOX2, AT3G09980, AT5G51140, STP6, AT2G36210, AT3G25805, AT2G41905, AT3G10915, HDR, HSP17.6A, AT2G44730, AT3G14750, AT4G00040, AT1G08120,
AT3G08880, AT2G27750, AT1G78400, AT1G53710, AT3G15290, AT1G26100, VPS20.2, AT2G19240, AT3G32940, AT2G27270, AT5G52930, SYNC1, AT5G47030, CTF18, PIP2;4, AT5G04250, MENG, AT4G08263, AT5G42960, AT5G64670, UGP2, TAFII21, ADF11, TIR1, AT5G10120,
AT2G34585, AT3G56500, AT3G25060, AT4G37660, AT3G05990, AT5G24650, AT4G37380, AT2G38330, AT3G17152, AT5G28660, AT3G22670, AT4G36560, FRI, SNF7.1, AT2G13660, AT2G40780, AT4G31430, AT5G06165, TCL1, AT5G56670, CA2, ETR2, AT1G30730, CRK32, AT3G50685,
AT2G46290, RST1, AT4G24350, AT3G07440, AT3G18560, SKIP, AT2G03240, AT5G47130, APS1, AT1G05400, AT4G22290, SUVR4, AT1G47310, AT5G22140, AT3G24516, AT1G20691, AT5G23520, ZIP2, GSTT2, AT4G32510, AT1G12530, AT3G19508, AT1G53635, AT4G00893, AT5G18200,
AT2G47870, AT5G13410, AT3G56750, AT5G31412, AT2G43540, bZIP16, NIG, AT3G01620, AT3G46800, AT1G75260, HR2, AT5G19750, AT2G19630, UMAMIT43-psi, AT4G25386, AT5G26680, AT1G17330, VIP1, AT1G52320, AT5G51900, AT1G13610, UCP3, AT3G26470, HTB11, AT5G38500,
AT3G01960, AT1G01940, AT5G22870, AT2G44195, AT5G04610, AT5G47360, AT1G25275, PSB29, GC2, AT5G01881, UNE18, AT5G60548, AT2G47340, FRS8, AT4G01400, AT5G56560, SP1L4, YLMG1-1, AT4G25900, AT5G23035, WRKY24, AT5G04440, SIP4, AT1G11740, AT2G47850,
NTRB, AT5G06010, BSK4, AT5G11650, AT1G17520, AT5G44568, FCA, AT2G05060, AT4G00880, AT2G26840, AT4G27640, BPS3, AT1G20730, AT3G49640, AT2G39690, AT3G48600, AT5G25550, AT4G32250, NADP-ME2, BSK1, AT4G34090, AT1G25682, XPO1B, AT2G39100, AT5G55380,
AT3G26540, TERT, UBC27, AT1G36150, NDF5, AT5G04500, AT1G74400, AT1G68238, AT1G15530, AT2G45530, NDL3, EMB1789, PYL7, RIN4, AT5G43245, AT3G01340, AT5G26720, AT4G17780, AT3G11960, AT4G39580, MTP11, AT1G70750, AT3G51180, XXT4, AT5G54550,
IAR4, AT3G61420, AT1G27050, AT5G41980, HAM1, CRY3, AT3G60260, AT1G68280, AT5G08420, AT3G11600, HIT1, PGM, ARAD1, AT2G48130, AT5G17262, AT4G36370, AT1G27150, ABCG26, HSP1, AT5G57890, AT1G80230, RANGAP2, AT3G43829, BGLU19, KEA2,
RABA4B, AT1G03280, AT3G02710, AT1G32172, AR781, AT5G06120, CYP89A3, AT1G16310, AT4G16630, AT5G38386, NMNAT, AT1G06730, AT1G70360, AT3G06630, TOM3, AT5G11850, AT5G50290, AT5G66260, AT1G09580, AT1G20816, AT1G24310, BIM2, HSA32, UGP1, LSU3,
AT4G02940, ALG12, AT5G37960, AT2G47390, AT2G35480, AT1G14315, AT2G34580, FAS2, NRAMP1, AT5G21060, SmD3, ELF9, IAA7, EXPB1, AT5G62570, AT5G61530, AT4G31340, AT5G64735, PPCK2, ASHR2, AT3G52960, AT5G57510, LIP2, TCH3, AT4G30390,
AT2G44300, AT5G11290, AT1G12150, AT5G13940, AT1G01453, PLDP2, AT2G15880, CYCP2;1, CDT1, AT3G58950, AT1G66420, MBD7, IAA33, AT3G09590, AT5G55060, AT3G42660, AT5G15810, VAB1, AT5G60820, AT5G04810, CUL1, AT2G45600, AT3G04500, AT2G17020, AT1G02180,
AT1G66660, AT2G02400, MLO13, AT2G46915, AT5G21100, NBP35, NAC096, AT3G05327, HCF107, AT3G58020, AT4G28025, AT2G40430, AT4G01995, AT2G17850, AT3G56920, AT5G55580, AT2G35460, AT1G07820, AT2G22340, AT2G43460, NRT2.6, AT3G22421, RPN13, AT5G45472, AT2G20635,
AT1G50980, AT3G58760, AT3G05100, AT3G18230, PUB24, AT1G70080, RAD54, AT5G61340, HY5, SLP1, AT5G16220, AT3G11120, APR2, AT1G16220, AT5G40970, AT4G00030, AT4G26680, AT4G14170, SAB, AT2G27940, AT1G70350, MEF19, MDAR1, AT1G74050, AT4G00590,
IRX14-L, AT5G38460, AT3G46340, AT5G65900, AT1G19230, AT5G04160, IPT5, AT5G07135, AT2G10602, AT4G38780, AT1G71730, AT1G23460, AT4G19970, AT3G45965, AT1G50380, AT2G18876, AT1G33090, SHH2, AT5G14970, BET10, ANNAT8, AAE17, AT5G03030, AT3G06460, AT3G12420,
AT5G44310, ACA11, WTF9, AT4G16900, RPT6A, AT3G03460, AT2G21550, AT3G26730, FUS5, AT2G32170, AT1G71780, AT1G79120, LPPbeta, AT1G78010, AT4G29070, AT4G28200, AT1G65483, AT2G13440, HKL3, AT4G40045, HCF106, AT5G62370, AT3G45660, AT1G20430, GLX1,
AT4G21770, AT1G76640, HD1, NADP-ME1, AT5G59530, PIE1, AT2G18400, AT5G61370, AT3G05230, AT5G02450, TIC55-II, NOXY38, AT2G47780, AT5G39020, AT3G11950, AT1G70209, ARFD1A, ELM1, HB-8, PLA-I{gamma}1, AT2G30300, PAI1, AT1G72170, LEW3, AT1G76965,
AT3G55570, AT1G76120, NAP57, AT2G25570, TRM9, AMT1;4, AT3G28040, ECT2, AT1G21440, TIM9, AT2G05400, PLDBETA1, ENODL17, AT1G31620, AT3G29636, IQD5, AT2G03660, PYL13, ATERDJ3A, RUXF, ROD1, ASL1, UP6, AT2G22155, ZFP8,
SERAT2;1, AT2G23100, AT1G53180, AT3G52260, AT5G57170, AT2G41400, AT3G03030, NAP12, AT2G16710, AT2G44304, RPN10, AT3G03020, AT1G61660, AT1G14170, AT5G55510, AT3G55580, AT3G06320, AT5G51980, AT5G42092, AT4G01897, AT1G21610, AT2G48060, AT4G26555, EMB3126, AT5G58150,
eIF6A, AT3G09060, SPP, AT2G21290, CYP71B14, AT5G41750, AT4G29490, AT4G38552, ZPR3, AT2G23890, ENODL18, AT5G53895, AT1G26750, AT1G63350, AT1G08165, AT2G45520, RBP45A, AT5G06280, emb2734, AT1G76590, PUB9, AT4G02760, AT5G14230, AT2G20360, AT5G59060,
AT5G10946, PUP9, AT1G20180, AT1G73875, FOLT1, AT4G09649, NUDX1, AT1G68200, AT4G01410, AT3G13229, GDI, HSP17.6II, HSF3, AT1G64490, AT1G44030, AT3G25580, AT5G06220, TOM5, AT5G05420, ALDH2B4, AT3G19630, AT2G20920, bbx23, RLF, CLV1,
AT1G77260, AT3G21120, NUDT18, AT4G02200, HIT3, PSAD-1, OASC, ACS4, XTH12, AT1G49405, AT2G17280, AT4G11020, AT5G23405, AT3G44070, AT4G37895, AT5G03460, AT1G74150, TIC21, AT3G15160, SUVH6, AT2G18200, AT5G08250, QQS, AT4G25300, AT3G16851,
EMB2219, AT3G25910, TBL45, SAD2, AT1G09730, AT1G11920, AT1G15870, AT5G24000, KT5, AT2G26620, AT1G74410, GLIP6, AT4G34540, AT3G49310, FLA17, AT5G67290, AT4G10925, MIR165b, AT3G62360, AT3G60410, AT1G10770, MRH2, AT1G30090, ABO5, HP6,
AT4G36600, AT1G69325, AT5G26840, AT3G02590, CLPP6, AT5G02570, AT4G15890, AT1G55140, AT5G63000, AT5G54300, AT1G61353, AT3G29300, AT2G40650, AT3G25790, PDE331, AT4G13130, SPL2, AT3G59068, HA5, RRP41, AT1G06960, AT4G26870, MC8, AT5G27980, AT5G01120,
PFN2, GRP19, AT1G78410, AT5G24480, CSN5A, MEE8, AT5G38390, AT3G17720, Cand2, RAD23A, AT3G02740, HSFB3, AT5G06360, EMB2786, RBL1, AT3G18420, AT5G09540, BAT1, AT2G35605, AT2G43990, RECQL2, PP2-A1, SGP2, STZ, SCO2,
AT3G09580, AT3G50895, AT1G55040, scpl26, AT3G11160, AT5G18800, AT4G25885, AT4G19940, AT1G72530, AT2G36770, AT2G05753, AGD7, AT1G16840, AT5G23610, EDA36, GAMT2, AT1G63855, AT1G03150, MEF8, AT1G29520, OTP43, SRF1, AT3G10680, ABCG42, LSM1B,
AT5G11580, AT4G13495, scpl40, LINC2, PRA1.F1, AT5G54030, AT4G11213, AT5G63085, AT5G15175, AT1G31335, AT1G48590, AT5G07890, MYB1, ASP1, VIP4, AT4G13590, AT4G22360, UPP, AT1G66130, ORP1A, SDG16, AT5G16860, AT1G55152, SKOR, MSRB5,
AT5G65340, NF-YC7, AT4G21065, AT1G34315, NATA1, AT5G55560, AT2G35075, AT3G07120, AT3G30768, AT1G03540, AT2G31810, GAD2, AT5G14440, DAR4, PLA-I{beta]2, AT3G13190, CYP77B1, AT1G12290, Tic20-V, AT1G15890, COL2, AT3G44950, AUG7, ATH9, AT2G46490,
IPK2BETA, AT3G03230, RPS10B, TMN1, CAT9, AT1G19020, AT1G19140, LSU1, AT5G07960, FUC1, AAH, AT4G27595, AT3G58450, FtsHi1, AT1G33370, PAB1, AT3G24570, AT1G74448, MED6, TMO6, AT5G66755, AT3G61930, ALAAT2, AT3G05746, DRB3,
AT3G11760, AT3G30456, AT2G20690, THH1, Fes1C, AT1G29740, NAC088, RACK1C_AT, AT1G23700, MAML-4, AT4G14190, NFD3, AT2G21530, APK, AT1G76520, AT4G15260, AT5G40645, CAK4, AT2G46600, AtCDC48B, MPK10, AT3G56020, PYRB, AT4G14310, AT2G40760,
AT4G30100, AT5G61140, AT3G13227, AT2G43880, AT5G59940, AT3G62370, PID2, AT1G69160, AT5G03285, GLY1, SDG4, AT1G15825, EMB1923, AT4G30680, MK, TIM44-1, AT2G33180, ACR11, NDPK2, AT4G11270, EXPA9, AT2G16510, emb2204, XDH1, AT5G41540,
ARI10, AT4G14820, AT2G29820, AT5G63680, AT4G28362, PDS1, AT1G34630, AT4G36850, AT2G04910, RFC3, NAR1, NUDT16, SUC1, NUP1, AT5G64680, AT4G27885, FBH4, AT2G22530, AT1G63110, AT3G06590, AT1G65950, AT5G03660, CYP71A27, AT2G28090, AT3G52302,
AT1G80170, AT4G22754, PLDALPHA2, AT4G33940, AT1G29250, MAD2, AT5G60530, BTI3, AT1G33265, AT5G45510, AT3G59890, AT1G15170, CHX25, AT3G13277, AT4G08210, AT1G74780, AT4G19440, AT1G75000, AT5G19680, NRAMP6, MUR3, AT4G17098, PRF3, AT2G39320, AT1G10140,
AXR3, TOP3A, HSF1, AT3G11150, AT5G41761, AT1G75717, AT1G26290, FLS5, AT2G45920, AT5G09711, FZF, AT1G12800, AT2G14878, AT4G17760, MORF1, UGT72B3, AT2G27290, AT5G51510, CYP707A4, AT4G36550, AT2G15980, AT1G53250, CSD3, AT3G26539, AT2G44735,
AT2G43390, MKP2, AT1G11280, AT1G55890, AT5G64090, APE1, ATSMC2, AT4G22592, AT3G15250, ORP3C, AT1G01760, AT3G60270, AT4G38670, AT4G09690, CLC-E, LST8-1, TAT3, AT3G24080, AT5G55040, AT1G33330, MSRB3, NRPA2, BS14A, AT2G22120, AT4G38560,
SDN1, PC1, AT1G77770, AT3G50825, AT1G24610, AT5G07670, AT5G22120, PMEI2, LCR4, MYB119, AT2G47960, ARF2, MAGO, PHOS32, HSP21, AT3G21140, AT4G22380, AT1G06720, AT5G66080, AT2G35900, AT5G34869, AT2G13960, AT1G56060, AT5G66480, AT1G71180,
AT5G17165, AT4G20030, CHLM, PFK2, AT2G45460, AT5G27330, PSAT, CSP41A, AT1G50630, AT2G01070, AT5G55720, XTH24, RALFL33, MIR845a, AT4G10790, AT5G41992, AT1G64620, AT2G23321, RABA1e, AT4G08760, AT3G06640, AT3G24070, TT12, AT1G71140, AT4G38225,
AT1G11572, AT3G18950, ATL43, AT5G45490, AT1G28040, SNOR37-2, AT5G25990, AT3G44006, AT2G39210, AT1G20490, AT4G35690, AT4G14096, NF-YA8, AT3G62580, AT1G52220, PPa6, COR15A, NAF1, AT1G17150, ATG10, EDA3, TPS11, AT1G79660, TH1, AT5G48240,
GUN4, AT3G56780, PETE1, AT3G04050, FNR1, bHLH39, GLDH, AT5G17630, AT3G52130, Lhca6, AT3G16010, AT1G11520, AT1G74270, AGD6, AT3G06770, CXIP1, ORP2B, AT5G23180, AT4G36680, AT2G39020, AT5G26790, AT5G06110, ARIA, AT2G39670, MGT5,
AT5G54100, SRO3, AT3G13070, WOX1, XCT, ORA59, AT3G03626, AT3G11450, VHA-E3, AT1G50680, ORC2, AT5G07580, AT1G01180, AT1G31760, AT2G19572, TAP38, TRN1, BRCC36A, AT4G16790, AT5G08415, AT1G52750, AT1G75490, EMB3143, AT1G22080, AT3G60770,
AT1G19960, AT3G23940, AGP23, AT5G24490, NMD3, WTF1, WRKY9, APK2A, RGXT1, AT1G67470, EXL2, GS1, AT5G50880, AT5G24593, AT5G66840, AT1G19240, GPK1, AT1G24530, AT2G45300, AT2G19300, AT1G18415, AT2G25740, AT3G06962, GGPS4, DAA1,
AT2G44060, AT1G07500, AT3G01720, AT1G74390, AT4G35335, ATRER1C1, ABCC10, AT5G12190, EXP3, HRD, AT2G31920, AT4G15940, AT4G26810, CORI3, AT1G43320, AT1G23790, AT1G06925, CDKC2, PLMT, VHA-A3, MGP3, AT4G17440, AT3G26700, ACBP4, AT3G09630,
AT5G27990, AT5G26960, AT3G57220, AT1G16630, AT3G49645, CPNIFS, ENOC, AT4G16380, AT2G20330, AT2G47360, AT1G55625, AT1G60545, AT4G32020, AKR2, AT4G27890, AT1G30130, AT3G26580, AT1G77885, AT3G46750, AT1G29760, AT4G18205, AT1G51080, AT1G08270, AT3G16750, AT3G53270,
OMR1, AT1G51550, AT5G58490, AT5G54540, AT1G79915, LHCB6, MYB90, HMT2, AT1G45100, EXO70B2, AT3G05545, NAM, AT4G16710, AT5G05790, AT3G26770, IRX9, AT4G25030, AT3G02030, AT1G27330, AT4G11300, TAC1, AT4G17560, AT1G70640, AT3G56810, AT4G19010,
GH9B6, AT3G17620, LCBK2, AT1G27060, RDH2, TIL1, CYP71B36, AT3G60320, AT2G19180, AT1G27700, AT5G15845, CLE10, AT4G31740, AT4G25090, AT1G17490, MIR845b, ADT6, AT5G18730, AT3G18215, IDD1, VPS35C, NAC070, NHL25, AT3G54250, AT1G12470,
AT4G15030, AT1G59833, AT1G21140, AT2G36355, MSH6, AT1G29320, AT4G15955, AGP5, MSRA5, CLH1, AT3G22350, AT2G28050, AT2G04230, AT3G48490, AT3G08530, CYP704B1, AT2G05760, UCC3, MPK11, AT2G40050, AT2G36430, CYCA3;4, AT3G19440, AT5G53700, AT1G20480,
BETA-OHASE 1, DFO, PSAE-2, TAS2, AT4G17453, AT2G28085, AT3G01730, AT2G04520, AT2G06908, AT5G42765, AT1G12590, SHW1, AT2G41470, AT4G28564, ERF5, AT3G60300, AT3G18190, AT2G07180, AT3G28956, PAI2, GIK, AT1G33709, AT5G16720, AT5G17660, AT1G02070,
LACS6, PAPS2, XXT5, SDH1-2, AT3G13224, AT1G72160, AT1G48870, HDG12, PK1, AT5G15070, AT5G55780, AT1G56080, AT1G13910, AT5G04790, BCDH BETA1, AT3G12100, IGPD, CCC1, ORC6, PREP2, AT1G07160, AT1G60000, AT2G02970, BIG, AT5G26731,
ATMIN7, AT2G28920, BG1, AT1G23390, AT4G35910, PME38, MYC3, AT4G30760, MGT7, AT1G31410, AT4G35320, SPPL4, AT3G28950, AT1G15160, AT1G64500, TMT1, ATOEP16-2, AT5G20430, AT3G09735, AT2G23390, DAU2, GlcNAc1pUT1, ARK2, AT4G00905, AT5G41530,
AT5G15581, MIR404, AT5G24570, AT3G55795, AT5G05330, AT3G61105, AT1G55205, TET12, AT5G21960, AT2G25200, AT5G22280, SAP, CYP71B22, AT1G68260, AT5G12470, AT1G74330, SIB2, CLUB, OBP1, TLP11, AT1G09900, AT1G21540, CFM2, CCB3, AUG1,
AT5G43390, AT2G20780, AT3G01323, AT1G27880, AT3G10530, SOS5, AT1G66475, AT3G24600, SOT17, Cand1, AT4G38540, AT3G51560, AT4G29560, ZIP6, AT5G12090, AT1G74545, AT4G27090, AT1G69070, GR-RBP3, AT4G03100, AT4G16915, AT1G28760, AT2G17705, AT3G12585, AT3G52610,
PSB27, AT4G15450, TOC159, AT1G44478, AT4G04940, NS1, TRFL8, PUM20, AT3G02900, AT1G28160, ROPGEF5, AT2G23672, WEE1, AT3G31910, ASG3, AT4G03460, PDC2, AT5G14050, AT5G49470, AT2G36260, AT1G20515, AT4G38690, STY1, AT2G19660, DHS1,
ACS12, ALPHA-SNAP2, AT3G19400, MEE48, AT3G14475, MMH-1, AT1G64010, AT5G18790, RH1, PRA1.E, AT4G36000, NOL, FRS6, AT1G07840, CIB1, AT1G73750, BLT, AT4G12590, AT5G16375, ASA2, GLB1, AT2G44640, ENGase85B, WUS, AT5G55460,
AT1G17350, OLEO4, AACT1, AT1G15830, COBL2, GSL12, BLOS1, AT3G04721, AT3G52070, AT1G29480, AT1G15250, AT4G15953, NF-YB11, AT4G21310, AT3G48760, AT4G07786, AT3G09670, BIO2, RGF9, AT5G63520, AT1G50020, MST1, AT2G36695, AT5G41760, AT4G39590,
AT3G01360, RLP38, AT5G14860, AT5G38396, B120, AT4G17540, CRF6, AT4G32340, AT4G25410, AT2G19146, AT1G06840, AT1G76700, AT3G56540, AT2G37840, AT2G34100, PTAC13, AT1G71700, IAA8, AT4G33910, AT3G58140, PLA2-ALPHA, AT2G05765, AT2G23118, TRM24, AT2G44290,
AT5G45200, AT2G41150, AT1G29660, AT5G05910, SRC2, OVA1, ATZW10, AT2G45315, AT5G27400, AT4G38870, ALG3, AT5G13610, AT1G56220, AT5G50860, FBA4, UMAMIT7, AT3G10750, bHLH115, PUP18, SNF7.2, CRT1, AT4G24644, AT4G01860, AT5G64650, AT5G60964,
PGSIP8, AT1G47497, AT3G24110, AT3G15590, FLA2, AT2G35470, AT3G11325, AT1G23130, AGL62, AT1G73050, AT3G25240, AT2G34530, RCY1, TIP, AT5G35740, AT5G64572, AT1G71691, AT1G02740, AT3G55790, AT1G28570, NINJA, LPA3, LAP6, AT5G18404, MLO10,
AT3G56830, AT4G08073, HA6, URED, SOUL-1, KRP2, AT4G24320, AT2G44255, KOR2, AT5G49400, ZF3, AT3G44704, AT1G02060, AT3G01740, AT3G05430, AT5G52670, TCP9, AT5G25450, AT5G43930, WRKY38, emb1427, AT5G26330, U49.1, AT2G11626, ZCW7,
AT1G56555, AT1G44920, AT4G19191, AT1G75890, AT2G33845, AT3G45110, HAI2, AT3G13175, AT2G22110, AT3G50140, AT3G24580, AT5G10890, HTB2, AT1G52370, AT5G14540, AT3G24510, FLA8, EYE, RPE, AT1G02540, FUS6, VRN5, AT4G38120, TUB8, MYB120,
AT2G37000, AT2G16385, AT2G22201, ATPC2, AT5G16660, AT1G35365, EMB2804, VAT1, AT3G09570, AT2G39540, AT5G57210, AT5G52090, AT5G24500, AT4G16040, RBK1, AT3G49330, HMGB2, IAA20, LPA66, HDA05, EXO70G2, AT2G44420, NAC077, ATGRIP, AT4G03540,
TOM40, AT4G03630, DEG2, AT3G57010, AT3G24710, PRXCA, AR401, ATOBGM, AT5G21105, AT1G77460, AT4G27680, MAMI, AT3G49410, AT1G80720, TSK, PFL, AT2G25800, c-NAD-MDH1, AT2G34290, AT3G02790, DEG6, AT1G27400, AT5G66970, AT5G08770, AT3G09030,
NRT1.1, AT3G16680, AT1G62970, AT3G06390, PSF1, AT3G08640, AT3G17460, AT1G31485, EMB1241, AT1G79870, AT1G55535, CYP705A25, AT5G02090, AT3G04210, TH9, AT2G23060, AT5G16420, LTPG1, AT1G29160, AT3G43150, RAE1, AT1G45170, AT3G07640, AT5G13590, ASB1,
RBR1, AT2G17600, AT5G25330, SKS2, AT2G13422, AT1G20920, AT1G18270, AT3G29644, DGK7, RAD52-2, AT5G42210, IMS1, AT2G11005, AT4G25890, AT1G79950, AT1G54095, LPA19, AT3G63380, AT3G48240, SKS1, AT1G78995, AT5G39010, FTRA1, AT1G80450, AT5G39380,
AT2G46493, RER1, AT2G31800, AT2G48100, AT3G61763, AT2G22270, AT5G19350, AT4G17690, AT2G23120, AT1G09625, DMC1, AT1G12020, AT5G40190, ECIP1, AT3G53890, HDA14, AT2G21130, LYK5, DEG14, RIC7, TOM22-V, GMII, MBAC1, LCV1, AT5G20700,
AT1G32570, PR4, AT4G39745, AT3G12370, RPL23AA, KCS9, PHB7, AT1G08400, AT4G25210, AT5G53850, GCR1, AT3G04150, AT5G43590, AT3G18150, AT3G14670, AOX1B, PERK3, TBL32, PHB4, AT1G76740, LCR55, BSK9, MEF21, AT4G23950, RCF3,
AT3G16270, AT1G14930, NAC089, AT5G53010, ARI9, AT3G42150, MIR777, AT3G57460, GSTU5, AT5G63340, AT1G17850, AT4G34310, AT5G55600, AT4G14695, AT3G46070, ABCB17, ARPC3, AT5G21970, AT1G26815, AT4G03950, AT3G60200, ERF14, CYP51G1, RS27A, AlaAT1,
AT2G36300, AT1G64880, AT1G49790, CaS, AT1G52460, RALFL25, AT1G26730, AT3G16300, E12A11, RSW10, MIR868, NHX5, AT5G22760, AT5G51195, AT1G65020, ABCB22, AT2G18900, PSAH2, RBL14, AT4G26860, HDA08, AT5G25600, AT3G24040, CHL, ER-ANT1,
RH36, AT4G18300, AT4G30662, AT2G36261, LBD11, AT3G52060, U11/U12-31K, scpl4, ELP2, E13L3, AT2G01554, LTI30, AT5G66120, SOX, FSD3, EIF4B1, AT4G13720, AT1G11640, HDG3, AT1G23750, AT2G02370, AT2G16340, UBQ5, AT5G19025, AT3G17900,
CYP71A26, AT4G09580, AT4G19150, AT2G33930, UPL1, AT2G01023, AT1G11940, CYP76C1, AT3G02930, FAD5, TGA1, PAP1, AT1G18540, AT2G17030, AT2G44260, AT5G26180, CSP3, AT5G18255, AT2G44860, AT1G18830, AT5G28000, AT3G01630, TIP3;1, AT5G63690, DCP5-L,
AT5G28040, AT3G52470, AT3G27520, AT5G64160, ABC4, RBOHB, ERF12, AT2G25870, AT4G27100, mtLPD1, AT3G62900, RKF3, TT5, AT5G17410, AT3G03456, AT5G63900, AT1G03650, AT4G11790, TOM6, AT5G19170, NUDX27, AT5G23950, AT2G27130, NPR3, AT5G05450,
AT1G64618, AT4G05260, THFS, AT3G21000, ARA4, AT4G14100, DDB2, AT1G47530, AT3G06480, AT5G19900, AT3G10030, AT4G35655, AT3G59300, AT5G04310, XTH8, AT1G15240, AT1G33110, AT2G46200, AT3G03920, AT2G15440, AT1G53785, TED7, CYP38, AT1G33250, PEX13,
EMB1687, PnsB1, AT3G54940, AT2G23070, AT2G34610, AT5G01780, BIO1, AT3G51930, AT4G12370, ENDO3, AT2G31585, AT1G18430, AOX1C, PDF1.3, cICDH, AT5G38670, AT4G15885, DGK5, Hsp89.1, MS5, GDPD5, AAK6, AT3G47650, ACA10, ARP6,
HDA15, NIT4, CIPK17, LARP6a, AT4G31420, AT5G49215, ABCB21, AT5G26630, TET13, AT5G18180, AT1G14686, AT1G03100, AT5G56940, emb2737, SKIP6, AT1G14345, AT3G52765, AT3G19500, AT5G61520, ALIS1, ATPD, AT1G20060, MYB25, AT4G19112, TRS120,
ECT11, BBX16, PRD1, CDF1, AT1G79070, AT3G12590, AT3G07290, AT1G64510, AT3G25290, AT4G11450, AT5G08050, WNK8, AT2G25670, HCHIB, AT1G33100, SQE6, AT5G02060, HPY2, AT1G21500, AT1G47655, AMT1;1, AT2G30000, MIR156d, AT1G27000, AT5G45880,
AT3G01690, AT4G24231, AT5G41510, AT3G24190, AT1G15150, CKA3, AT1G26430, AMT1;3, AT5G58480, AT1G15900, AT1G49170, AT5G09240, AT4G34412, CAT5, AT5G48590, AT4G13180, AT2G32788, AT1G15140, AT3G10060, PME61, AT3G25490, AT3G01930, AT1G27710, IMPA-8, RALF23,
AT1G64210, AT1G27570, AT3G17890, PEX19-2, UBC37, AT1G01170, AT5G17280, AT2G28480, RMF, AT5G09380, AT1G71020, Cand6, AT2G31090, RBP45B, AT2G37150, AT1G28060, AT3G49490, RABA2c, AT3G51890, AT3G12345, AT1G74453, AT5G38520, AT5G52070, CRSH, AT5G54970,
AT4G11040, AT3G48880, AT2G41020, AT5G16430, AT1G23037, AT1G08900, CYP98A3, AT3G32180, AT1G02370, AT5G65260, AT1G72500, AT5G14090, AT4G31530, AT3G55690, AT5G61620, ORG1, AT3G49210, AT5G08055, AT2G30310, EMF2, ARV1, LLG1, AT2G13500, DGR2, CPSF73-II,
ABCB9, FRS2, AT1G67280, AT1G68580, AT5G05370, LCR, AT5G67170, COP13, JAZ8, AT5G39090, AT4G28230, AT1G24040, AT1G18700, AT3G22510, AT5G08090, ATG8H, HEB1, LWD2, MYB113, AT5G58450, AT2G20210, AT5G05710, AT1G22180, AT4G12240, AT4G08460,
ALKBH2, PRA1.B1, AT5G07340, AT2G16800, AT1G31150, AT1G23410, AT4G31080, EMB93, AT5G53050, AT4G18950, AT4G38890, AUG5, AT5G54990, AT3G50030, LON3, NIP3;1, RBL5, AT3G63050, AT1G57620, AT1G15125, AT4G02725, TAF12, CYP715A1, AT1G78230, DGL,
COPT3, EMB2001, STY8, RSR4, AT5G16380, NRPB2, AT3G17626, DIR5, alpha-ADR, AT1G14490, AT2G10920, AT1G64680, PSP, AT4G35725, AT4G16550, AT2G03180, AT2G05632, CHIL, AT1G05080, AT2G35765, AT3G57280, PTR1, LCBK1, AT4G09160, PDC3,
AT1G78040, NAC086, AGO2, AT1G16870, AT1G51370, AT4G02800, AT2G22650, AT5G47090, HVA22H, AT1G04720, AT3G47540, AT1G42440, AT4G11730, SAMBA, AT1G61540, MPK6, AT4G08780, HDT4, PDF1.2

Family: AP2EREBP
Product: ethylene-responsive element binding factor 15
GEO sample: GSM1925095
